microRNA set: positive regulation of cellular response to macrophage colony-stimulating factor stimulus (GO:1903974)
Species: Homo sapiens
Database: miEAA, GO Annotations indirect mature

microRNAs (32):
hsa-let-7b-5p hsa-let-7i-5p hsa-miR-1-3p hsa-miR-101-5p hsa-miR-105-5p hsa-miR-106b-5p hsa-miR-143-3p hsa-miR-1468-3p hsa-miR-146a-5p hsa-miR-146b-5p hsa-miR-154-5p hsa-miR-181b-2-3p hsa-miR-19a-3p hsa-miR-19b-3p hsa-miR-21-5p hsa-miR-23a-5p hsa-miR-26b-5p hsa-miR-335-5p hsa-miR-3658 hsa-miR-4279 hsa-miR-4659a-3p hsa-miR-4659b-3p hsa-miR-4694-3p hsa-miR-4698 hsa-miR-4738-3p
hsa-miR-4742-3p hsa-miR-526b-5p hsa-miR-548g-3p hsa-miR-6077 hsa-miR-630 hsa-miR-7-5p hsa-miR-942-5p
